Organism: Caenorhabditis elegans
Source: Gene Ontology annotations
Aspect: molecular function
Evidence codes: IEA electronic annotation

Genes annotated directly (3):
- pept-2 (Peptide transporter family 2): enables, IEA
- pept-1 (Peptide transporter family 1): enables, IEA
- pept-3 (Peptide transporter 3): enables, IEA

GO term: oligopeptide transmembrane transporter activity
Enables the transfer of oligopeptides from one side of a membrane to the other. Oligopeptides are molecules that contain a small number (2 to 20) of amino-acid residues connected by peptide linkages.
Identifier: GO:0035673
Parent terms: is a transmembrane transporter activity
Child terms with annotated genes: dipeptide transmembrane transporter activity (3)
